Curated Gene Ontology annotations of one organism
Evidence codes: ISS sequence or structural similarity

calcium ion homeostasis (biological process, GO:0055074)
- J7HAP5 (Growth hormone protein): involved in, ISS

hyperosmotic salinity response (biological process, GO:0042538)
- J7HAP5: involved in, ISS

magnesium ion homeostasis (biological process, GO:0010960)
- J7HAP5: involved in, ISS

positive regulation of phagocytosis (biological process, GO:0050766)
- J7HAP5: involved in, ISS

positive regulation of superoxide anion generation (biological process, GO:0032930)
- J7HAP5: involved in, ISS

regulation of immunoglobulin production (biological process, GO:0002637)
- J7HAP5: involved in, ISS

sodium ion homeostasis (biological process, GO:0055078)
- J7HAP5: involved in, ISS

Organism: Salmo trutta fario
